microRNA set: GO0008762 udp n acetylmuramate dehydrogenase activity
Species: Homo sapiens
Database: miEAA, miRWalk GO mature

microRNAs (13):
- hsa-miR-124-3p
- hsa-miR-155-5p
- hsa-miR-18a-3p
- hsa-miR-192-5p
- hsa-miR-215-5p
- hsa-miR-24-3p
- hsa-miR-26b-5p
- hsa-miR-335-5p
- hsa-miR-34a-5p
- hsa-miR-484
- hsa-miR-92a-3p
- hsa-miR-98-5p
- hsa-miR-99a-5p
